Organism: Drosophila melanogaster
Source: Alliance of Genome Resources disease annotations
Evidence codes: IEA electronic annotation

Associated genes (2):
- nompB (no mechanoreceptor potential B): implicated via orthology, IEA based on Ift88 (Mmu)
- Pvr (PDGF- and VEGF-receptor related): implicated via orthology, IEA based on Pdgfra (Mmu)

Disease: scimitar syndrome
A congenital heart disease that is characterized by partial or entire anomalous curved venous drainage of the right lung to the inferior vena cava, association with variable right lung and pulmonary artery hypoplasia, dextraposition of the heart and an anomalous systemic blood supply to the ipsilateral lung.
Identifier: DOID:4297
Synonyms: anomalous pulmonary venous return; APVR; congenital venolobar syndrome; Halasz syndrome; hypogenetic lung syndrome; mirror-image lung syndrome
Parent terms: is a congenital heart disease; is a vascular disease; is a syndrome; is a lung disease; is a Vascular Malformations; is a Respiratory System Abnormalities
